Organism: Saccharomyces cerevisiae
Source: YeastEnrichr library GO Biological Process 2018
Set type: genes annotated to a Gene Ontology biological process

Genes (9):
- POL3 (DNA-directed DNA polymerase delta POL3)
- POL31 (DNA-directed DNA polymerase delta subunit POL31)
- POL32 (DNA polymerase delta subunit POL32)
- RAD27 (multifunctional nuclease RAD27)
- RNH1 (RNA-DNA hybrid ribonuclease)
- RNH201 (ribonuclease H2 catalytic subunit RNH201)
- RNH202 (Rnh202p)
- RNH203 (Rnh203p)
- YEN1 (crossover junction endodeoxyribonuclease)

Gene set: DNA replication, removal of RNA primer (GO:0043137)
